Relations of Homo sapiens ATXN7L3B in curated interaction databases, through Pathway Commons

ATXN7L3B interacts with CDC25A (BioGRID) [PMID 27432908]; EGFR (BioGRID) [PMID 24797263]; ENY2 (BioGRID) [PMID 27601583, 35271311]; ESRP2 (BioGRID) [PMID 35831314]; LRRK2 (IntAct) [PMID 31046837]; OAS3 (BioGRID) [PMID 35831314]; PLEKHA4 (BioGRID) [PMID 31091453]; PTP4A2 (BioGRID) [PMID 27432908]; PTPN5 (BioGRID) [PMID 27432908]; TADA3 (BioGRID) [PMID 27601583]; TAF10 (BioGRID) [PMID 27601583]; TAF6L (BioGRID) [PMID 27601583]; TRIM25 (BioGRID) [PMID 29117863]; USP22 (IntAct/BioGRID) [PMID 19615732, 27601583].